Highly expressed in Smooth muscle cell prostate
Rattus norvegicus, miEAA, Cellular miRNAome Highly expressed mature

microRNAs (10):
- rno-let-7c-5p
- rno-let-7f-5p
- rno-miR-100-5p
- rno-miR-127-3p
- rno-miR-143-3p
- rno-miR-21-5p
- rno-miR-22-3p
- rno-miR-222-3p
- rno-miR-27a-3p
- rno-miR-92a-3p
